Organism: Homo sapiens
Source: ChEA3 tissue library, urinary
Content: genes co-expressed with the factor in samples of this tissue

Co-expressed genes (300):
ZNF598, ZNF703, NBPF17P, SLC25A1P3, EEF1A1P2, ADIPOR1P2, FKBP4P6, PKD1P6, ESRRAP1, AC002069.5, EIF4A1P7, GJD2, GBP1P1, NXT1P1, PKNOX2, AJM1, BICC1, INSM1, ACTBP8, AC003006.7, NPM1P14, FEM1AP2, RPL7AP73, RBM20, AC009299.5,
CEP57L1P1, HSPA8P8, TUBBP1, RNPS1P1, RPL4P5, AC006538.4, RP11-710M11.1, KSR1P1, DNAJB5P1, GBX2, PRR18, HMGB1P48, PBX2P1, RP11-90H3.1, SCAF1, FAM90A14, AC037459.4, HMGB2P1, RP11-41L14.1, RPS2P52, RP11-627K11.1, CDC42SE1, HNRNPFP1, RPL7P54, RP11-2C24.5,
FOXO3B, GAPDHP2, FSCN1P1, RP5-1107A17.2, CTB-33G10.1, FOXD1, NF1P5, MKNK2P1, CHCHD2P6, AP000354.2, CTD-2571E19.3, CTD-2033A16.2, LRFN1, RPL27AP5, RP11-424C20.2, RP1-309K20.6, AC093698.1, ZNF282, NHP2P2, SMIM45, RP3-469D22.1, TUBB8P4, TBPL2, TNRC18P3, FCGR2A,
URB2, RP11-296P7.4, RPS2P45, PPP1R26P1, HMX1, PHB1P11, RP11-395C17.1, PRELID3BP6, RPL5P7, SKI, RP11-552E4.2, RP6-186E3.1, SEPTIN7P4, METTL8P1, RPS2P6, RP11-227D13.2, KRT18P42, RP11-561B11.1, RP11-166J5.1, ARHGDIA, SEPTIN7P5, AC002310.13, LMTK1, RP5-1128N12.2, AL050303.12,
GNG13, ACTG1P16, GSC2, RP11-125H8.1, ZFP64P1, P2RY11, FAM90A8, POM121L3P, EEF1GP5, RPS26P28, RP11-476M19.1, NUTF2P8, ERICH3, KRT18P25, RPL9P18, POM121L8P, MBD3, FRMD8P1, RP11-356O22.4, MAPK8IP2, RP5-827C21.1, FAM90A5, MAP3K10, HNRNPCL3, KIF26A,
RP11-296L22.7, ZXDA, EPHA8, DUS3L, CCT6P4, RP3-347M6.2, EEF1A1P8, RP11-496I2.4, CTU1, RPSAP46, CAPN15, RP11-713C19.2, RSPH6A, RP11-274J2.1, RP11-261C10.8, PIEZO1P2, KRT18P17, BCLAF1P1, FEM1AP1, H2AC3P, NBPF13P, KMT2B, KCNJ18, CTD-2375G15.1, ZC3H4,
PRR12, MKRN4P, RPSAP10, AC012354.8, FOXB1, ZNF807P, SETD1B, WBP1LP6, ATP1A3, VRK3, FASTK, RP11-274J15.2, NOXO1, XRCC6P2, LPCAT2BP, RP11-278L15.6, ATP5F1AP3, RPL21P127, BCAR1P1, CCDC166, TCAF1P1, GJC2, AC098826.4, KIF4B, HOMER2P2,
SCAND3, BHLHA9, FAM90A9, PHB1P3, PARP1P1, RP11-377D9.1, RP11-528A10.1, RP11-6K23.1, MNX1, KRT18P8, PRRC2A, YY1, LRP3, AC011530.4, ANP32D, ZNF646, RP11-12D5.5, PAK4, NTN3, PAICSP6, PROB1, AC127383.1, RP11-552O4.2, HSP90AA4P, SPHAR,
GAPDHP1, HSP90AA2P, FAM90A3, RP11-533F5.2, RP11-361F15.5, FBXL14, GUCA1B, RP11-254A17.1, SOCS7, PGGT1BP2, RP5-837M10.1, CASKIN1, RPSAP4, RPL32P31, NTF6A, ZNF37CP, RGS9BP, ELK2AP, NBPF25P, HERC2P10, MRPS21P6, HNRNPCL4, ZNF787, ISL2, CDC20P1,
AC003002.4, RP11-467L19.11, AC129492.1, TUBBP10, AC092170.1, TBL3, ALG1L14P, RP11-206P5.2, ATF4P4, ETF1P1, TMEM105, RPSAP2, LMTK2, RP11-889L3.1, ZNF536, FBXL19, SH2B2, TIGD5, MAP1S, OSTF1P1, CICP20, EIF4BP8, RCC2P7, PGAM1P9, PRR7,
AC090958.1, RP11-578F21.10, RP3-337H4.6, RP11-405A12.1, RP11-83J16.1, RP11-289I10.2, RP11-366M4.1, MED26, TMEM240, GRIN3B, FAM90A16, CCT7P2, RP11-463C8.4, HNRNPLP2, LHFPL4, YAP1P1, RP11-14K2.1, RP11-261C10.7, TLX1, TNRC18, FRG2EP, TLX3, NPM1P33, CIC, DRD4,
ZNF142, DHX37, SETSIP, APC2, RPL3P8, RPS2P48, PPIAP25, POLRMTP1, RPL7AP30, AC021016.7, KRT8P7, BTF3P4, RP11-483K5.2, LRFN3, NF1P7, RP11-1378G18.1, KRT18P37, AC002310.11, RP11-388M20.7, SAMD1, RP11-51L5.3, SKOR1, TWNK, NUP210P1, HRK

Transcription factor: ZNF574 (zinc finger protein 574)
